microRNA set: proton transmembrane transport (GO:1902600)
Species: Rattus norvegicus
Database: miEAA, GO Annotations indirect mature

microRNAs (1):
- rno-miR-181c-5p
